Kinase: STK4 (serine/threonine kinase 4)
Species: Homo sapiens
Database: PTMsigDB
Category: kinase substrate sites from in vitro kinase-to-phosphosite screens

Substrates and sites (102):
- ACTN1 (actinin alpha 1): T424; T426
- ALDOA (aldolase, fructose-bisphosphate A): T119
- ALYREF (Aly/REF export factor): S8
- ANXA2 (annexin A2): T3
- ANXA5 (annexin A5): T8; T200
- CAPZB (capping actin protein of muscle Z-line subunit beta): T186
- CCT3 (chaperonin containing TCP1 subunit 3): T421
- CCT8 (chaperonin containing TCP1 subunit 8): S143
- CDC42 (cell division cycle 42): T161
- CDV3 (CDV3 homolog): S8
- CFL1 (cofilin 1): T88; T91
- CFL2 (cofilin 2): T88; T91
- CLINT1 (clathrin interactor 1): T211; T215
- COX4I1 (cytochrome c oxidase subunit 4I1): S72
- CPSF6 (cleavage and polyadenylation specific factor 6): T331
- CTNND1 (catenin delta 1): S230; T869
- CTTN (cortactin): T68
- DFFA (DNA fragmentation factor subunit alpha): S305
- DNAJC9 (DnaJ heat shock protein family (Hsp40) member C9): S215
- DSP (desmoplakin): T61
- DYNLRB1 (dynein light chain roadblock-type 1): T67
- EDF1 (endothelial differentiation related factor 1): T10
- EIF2S3 (eukaryotic translation initiation factor 2 subunit gamma): T41
- EIF3G (eukaryotic translation initiation factor 3 subunit G): T190
- EIF4H (eukaryotic translation initiation factor 4H): S94
- ENO1 (enolase 1): T100
- ENO3 (enolase 3): T19
- FASN (fatty acid synthase): T1999
- FSCN1 (fascin actin-bundling protein 1): T239
- G3BP1 (G3BP stress granule assembly factor 1): S253
- GPATCH4 (G-patch domain containing 4 (gene/pseudogene)): T271
- HDGF (heparin binding growth factor): T184
- HMGB1 (high mobility group box 1): S15; T22
- HNRNPA2B1 (heterogeneous nuclear ribonucleoprotein A2/B1): S236; T140
- HNRNPAB (heterogeneous nuclear ribonucleoprotein A/B): T100
- HNRNPH3 (heterogeneous nuclear ribonucleoprotein H3): S167
- HNRNPU (heterogeneous nuclear ribonucleoprotein U): T535; T513
- HNRNPUL1 (heterogeneous nuclear ribonucleoprotein U like 1): S398; T393
- HSP90AA1 (heat shock protein 90 alpha family class A member 1): S476; T109
- HSP90AB1 (heat shock protein 90 alpha family class B member 1): T637
- HSPA4 (heat shock protein family A (Hsp70) member 4): T778
- HSPB1 (heat shock protein family B (small) member 1): T91
- HSPD1 (heat shock protein family D (Hsp60) member 1): S67; T61
- KIF2C (kinesin family member 2C): T33
- KLC1 (kinesin light chain 1): T462
- KPNA2 (karyopherin subunit alpha 2): T73
- KRAS (KRas proto-oncogene, GTPase): T158
- LMO7 (LIM domain 7): T354
- LUC7L2 (LUC7 like 2, pre-mRNA splicing factor): T17
- MCM4 (minichromosome maintenance complex component 4): T859
- MTA1 (metastasis associated 1): T645
- MYH9 (myosin heavy chain 9): S1713; S1915; S1916; T1313; T1151; T1155
- NOLC1 (nucleolar and coiled-body phosphoprotein 1): S687; S694
- NOP58 (NOP58 ribonucleoprotein): S434
- NUCB1 (nucleobindin 1): T148
- NUCLEOLIN (nucleolin multifunctional protein): S595; T587; T464
- NUFIP2 (nuclear FMR1 interacting protein 2): S655
- NUSAP1 (nucleolar and spindle associated protein 1): S347
- PA2G4 (proliferation-associated 2G4): T386
- PABPC1 (poly(A) binding protein cytoplasmic 1): S322; T319; T321; T379
- PDLIM5 (PDZ and LIM domain 5): T80
- PKM (pyruvate kinase M1/2): S77; T454; T80
- PPFIA1 (PPFI scaffold protein A1): T572
- PPP1R12A (protein phosphatase 1 regulatory subunit 12A): S844
- PRKDC (protein kinase, DNA-activated, catalytic subunit): T2645
- PROSER2 (proline and serine rich 2): S50; T45
- PSMA5 (proteasome 20S subunit alpha 5): T14
- PTBP1 (polypyrimidine tract binding protein 1): T12
- PTMA (prothymosin alpha): T13
- PTPN12 (protein tyrosine phosphatase non-receptor type 12): T454
- Q16637-4: T37
- RACGAP1 (Rac GTPase activating protein 1): T251
- RANBP2 (RAN binding protein 2): S1613; T1839
- RASEF (RAS and EF-hand domain containing): T182
- RCC2 (regulator of chromosome condensation 2): T20
- RPL13 (ribosomal protein L13): S109
- RPL24 (ribosomal protein L24): S9
- RPL26 (ribosomal protein L26): S12
- RPL31 (ribosomal protein L31): T119
- RPL35 (ribosomal protein L35): T59; T64
- RPL8 (ribosomal protein L8): T143
- RPS11 (ribosomal protein S11): T6
- RPS2 (ribosomal protein S2): T230
- RPS28 (ribosomal protein S28): S41; T38
- RPS29 (ribosomal protein S29): S9
- RPS6 (ribosomal protein S6): S6; T10
- RPSA (ribosomal protein SA): S2
- RUVBL2 (RuvB like AAA ATPase 2): T3; T7
- SART1 (spliceosome associated factor 1, recruiter of U4/U6.U5 tri-snRNP): T430
- SET (SET nuclear proto-oncogene): S108
- SF1 (splicing factor 1): S89
- SF3B1 (splicing factor 3b subunit 1): T203
- SFPQ (splicing factor proline and glutamine rich): S283
- SLC3A2 (solute carrier family 3 member 2): S296
- SLC7A5 (solute carrier family 7 member 5): T45
- SNRPC (small nuclear ribonucleoprotein polypeptide C): T11; T14
- STK4 (serine/threonine kinase 4): T177
- STRN (striatin): T253
- THRAP3 (thyroid hormone receptor associated protein 3): T230
- TPD52L2 (TPD52 like 2): T146
- TUBB (tubulin beta class I): T285; T290
- TUFM (Tu translation elongation factor, mitochondrial): S116; T107; T433; T278
